Gallbladder carcinoma
Homo sapiens, miEAA, MNDR precursor

microRNAs (6):
hsa-mir-122, hsa-mir-145, hsa-mir-155, hsa-mir-182, hsa-mir-223, hsa-mir-335
